Gene list: TE-6
Species: Homo sapiens
Database: Harmonizome dataset GDSC Cell Line Gene Expression Profiles
Description: A immortal human esophagus-derived cell line cell that has the characteristics: Highly differentiated squamous carcinoma (esophagus), not transplantable to nude mouse.  A culture submitted to the Cell Resource Center for Biomedical Research was found to be contaminated with mycoplasma. Progeny were cured by Treatments with BM Cyclin and MC210. TKG0257 (Deposited from Tohoku Univ.). (Cell Line Ontology, CLO_0051376)
Set type: cell line
Association: gene-cell line associations by differential expression of gene across cell lines
Measurement: gene expression by microarray

High expression (163):
EDC3 CYP1A1 SMARCE1 ADH7 SCGB1A1 CAND1 GMPR2 FADD SUSD4 AQP4 YEATS4 GSTA1 OXA1L IMP3 SRSF5 KRT10 CDK12 PGD GSTM1 ARTN CABYR DMAC2L ABCF1 SMURF1 FBXO34
SIAH2 DSC3 MED1 GSTM2 NTRK2 JADE2 CCT2 BLMH MPI B4GALT4 NUP107 CNOT2 SAXO6 RPP21 MRPS18B SAGE1 GCLC RARB SLC13A2 FECH MRPS28 SPIDR CBR1 EXD2 ZNF80
TLR5 METAP1 MAFG RNF17 GNL1 ARIH1 PELI2 CPSF6 ZNF302 RDH11 CYP4F3 ATP12A PTPN9 ZFYVE21 FGFR2 MPPED1 RCN2 GSTA4 FUT8 FXR1 CPAP KRT15 CCNL1 RPL36AL FEM1B
SERPINI1 SPARCL1 GPR176 LPAR3 PHC3 CNIH1 RNF7 SERPINB13 GSTM3 ACTR10 MRPL46 SYNE2 HSD17B8 ZFC3H1 ARMC8 TMEM14A PPP1R13B ZC3H14 SLC52A1 SOX2 PDCD10 SLC35E3 UNC45A RAB21 PKP1
KHNYN UBA2 KCNK2 GPX2 TBC1D19 TP63 FN3K PPP1CB CLP1 SYNJ2BP CYP4F11 ZNF230 TG PSEN1 RPS6KA5 MCRS1 GPC3 GRB7 NEK9 CHODL GAREM1 KCNS3 NGDN MNAT1 SLCO3A1
ENTPD3 FRS2 TOGARAM1 PRKD1 TKFC TOM1L2 GOLGA8B KLHDC2 DYRK2 ABCB6 ATG14 PPFIA1 NTS PRKX SPAST POLR1D PRPF39 ABCC5 RASSF9 CYP1A2 SOS1 OTUB2 KRT4 CLDND1 PLD2
ZKSCAN5 KRT13 CLK3 FNTB SNUPN TNNT3 IMPACT ZNF146 STARD3 PGAP3 ZNF571 MAP4K5 ABCC1

Low expression (116):
ZC3H15 FPGS ORAI2 POP7 C2CD2L TNFRSF9 MANF PLCL2 ZNHIT1 TRPC5 COL13A1 HSPB1 KCNJ6 CNN3 ALOX5 CIDEB KHDRBS3 CBX5 LAPTM5 MGRN1 ACOX2 ULK2 IL2RG HSPA6 TRIM31
ATOSB BCL2L11 KATNB1 PLK3 LGSN ASPHD1 ITGAV INPP4A LRCH4 TAF6 CIAO2B PPP1R14B ADRA1A LOXL2 TENT2 PLOD3 UTY MACF1 VNN1 NRG2 ST6GAL1 HAS2 PTGDR2 LOC81691 IFT54
ZDHHC24 GNB2 MAGEC3 H2AC17 PFDN2 COPS8 MAP7D1 LYL1 CREB5 HHEX FLNC CSNK1E APOBEC3F KCNE5 DNAJB9 NPFFR1 ZNF3 CAPN10 PCDHGA10 CCL13 DCLK2 ORC5 HCG4B TSPYL5 CEP164
ART1 CD209 PARL WNT1 GPR65 ABTB2 B3GAT3 NOX1 OCM FCGR2A WASHC4 STK25 CEND1 TGOLN2 LCAT RTN2 TRMT9B PTGIS KCNH4 LHX5 GPR3 ATP6V0A2 DPM3 GSPT1 MICAL1
SNCG KISS1 SEH1L OR2B2 ENPP3 EPO AGFG2 SPIN2A PTP4A2 POLR2J INE1 A4GALT PGM3 CA4 COPS6 RRP8
